# adenosine 5'-monophosphoramidase activity

Organism: Saccharomyces cerevisiae S288C
Source: Gene Ontology annotations
Aspect: molecular function
Evidence codes: IDA direct assay; IEA electronic annotation

Catalysis of the reaction: adenosine 5'-monophosphoramidate + H2O = AMP + NH4+. Other substrates include AMP-morpholidate, AMP-N-alanine methyl ester and AMP-alpha-acetyl lysine methyl ester.

Genes annotated directly (1):
- HNT1 (adenosine 5'-monophosphoramidase): enables, IDA PMID:11805111; IEA

Identifier: GO:0043530
Synonyms: adenosine 5' monophosphoramidase activity; adenosine 5'-monophosphoramidate hydrolase activity
Parent terms: is a hydrolase activity, acting on carbon-nitrogen (but not peptide) bonds, in linear amides
